# ALZHEIMERS DISEASE OR HDL LEVELS (PLEIOTROPY)

Organism: Homo sapiens
Source: Enrichr library GWAS Catalog 2025
Set type: genes mapped to variants associated with a trait
Resource: https://www.ebi.ac.uk/gwas

Genes (51):
- ABCA1 (ATP binding cassette subfamily A member 1)
- APOB (apolipoprotein B)
- APOC1 (apolipoprotein C1)
- APOC2 (apolipoprotein C2)
- APOC4 (apolipoprotein C4)
- APOE (apolipoprotein E)
- BCAM (basal cell adhesion molecule (Lutheran blood group))
- BCL3 (BCL3 transcription coactivator)
- BIN1 (bridging integrator 1)
- BLOC1S3 (biogenesis of lysosomal organelles complex 1 subunit 3)
- CBLC (Cbl proto-oncogene C)
- CCDC116 (coiled-coil domain containing 116)
- CEACAM16 (CEA cell adhesion molecule 16, tectorial membrane component)
- CEACAM19 (CEA cell adhesion molecule 19)
- CKM (creatine kinase, M-type)
- CLASRP (CLK4 associating serine/arginine rich protein)
- CLPTM1 (CLPTM1 regulator of GABA type A receptor forward trafficking)
- EPHA1 (EPH receptor A1)
- ERCC1 (ERCC excision repair 1, endonuclease non-catalytic subunit)
- ERCC2 (ERCC excision repair 2, TFIIH core complex helicase subunit)
- EXOC3L2 (exocyst complex component 3 like 2)
- FOSB (FosB proto-oncogene, AP-1 transcription factor subunit)
- GEMIN7 (gem nuclear organelle associated protein 7)
- IGSF23 (immunoglobulin superfamily member 23)
- KLC3 (kinesin light chain 3)
- LILRA3 (leukocyte immunoglobulin like receptor A3)
- LILRA5 (leukocyte immunoglobulin like receptor A5)
- LILRB2 (leukocyte immunoglobulin like receptor B2)
- LIPC (lipase C, hepatic type)
- LIPG (lipase G, endothelial type)
- MARK4 (microtubule affinity regulating kinase 4)
- NECTIN2 (nectin cell adhesion molecule 2)
- NKPD1 (NTPase KAP family P-loop domain containing 1)
- OPA3 (outer mitochondrial membrane lipid metabolism regulator OPA3)
- PICALM (phosphatidylinositol binding clathrin assembly protein)
- POLR1G (RNA polymerase I subunit G)
- PPM1N (protein phosphatase, Mg2+/Mn2+ dependent 1N (putative))
- PPP1R13L (protein phosphatase 1 regulatory subunit 13 like)
- PPP1R37 (protein phosphatase 1 regulatory subunit 37)
- PVR (PVR cell adhesion molecule)
- RELB (RELB proto-oncogene, NF-kB subunit)
- RTN2 (reticulon 2)
- SCARB1 (scavenger receptor class B member 1)
- SDF2L1 (stromal cell derived factor 2 like 1)
- TOMM40 (translocase of outer mitochondrial membrane 40)
- TRAPPC6A (trafficking protein particle complex subunit 6A)
- UBE2L3 (ubiquitin conjugating enzyme E2 L3)
- VASP (vasodilator stimulated phosphoprotein)
- YDJC (YdjC chitooligosaccharide deacetylase homolog)
- ZNF296 (zinc finger protein 296)
- ZYX (zyxin)
